proton transmembrane transport
Nakaseomyces glabratus CBS 138, Gene Ontology annotations

The directed movement of a proton across a membrane.

Identifier: GO:1902600
Synonyms: hydrogen ion transmembrane transport; hydrogen transmembrane transport
Parent terms: is a monoatomic cation transmembrane transport
Child terms with annotated genes: proton export across plasma membrane (2)
Aspect: biological process
Evidence codes: IEA electronic annotation

Genes annotated directly: acts upstream of or within, IEA (20):
VMA2 CAGL0I01562g VMA1 CAGL0D04048g STV1 CAGL0F08987g CAGL0G07337g ATP9 CAGL0L05126g CAGL0J00627g CNH1 CAGL0M00660g CAGL0L03498g ATP1 CAGL0E06204g CAGL0E05346g CAGL0C02959g CAGL0H03938g VMA13 ATP2

Further genes annotated to more specific terms (1):
- PMA1 (H(+)-exporting P2-type ATPase PMA1)
